iModulon: Rv0078+Rv2034 iModulon
Species: Mycobacterium tuberculosis H37Rv
Database: iModulonDB, dataset modulome
Regulator: Rv0078 and Rv2034
Function: iModulon that maps to the intersection of the Rv0078 and Rv2034 regulon
Category: Antibiotic
Overlap with the known regulon: precision 0%, recall 0%
Method: independent component analysis of an RNA expression compendium
Expression variance explained: 0.51%

Member genes:
- Rv0076c: membrane protein
- Rv0077c: oxidoreductase [Lipid transport and metabolism]
- Rv0078: transcriptional regulator [Transcription]
